branching involved in blood vessel morphogenesis
Rattus norvegicus, Gene Ontology annotations

The process of coordinated growth and sprouting of blood vessels giving rise to the organized vascular system.

Identifier: GO:0001569
Parent terms: is a branching morphogenesis of an epithelial tube; part of angiogenesis
Aspect: biological process
Evidence codes: IBA biological aspect of ancestor; IEA electronic annotation; ISO sequence orthology; ISS sequence or structural similarity

Genes annotated directly (4):
- Nrarp (Notch-regulated ankyrin repeat protein): acts upstream of or within, ISO | involved in, IBA
- Shh (sonic hedgehog signaling molecule): acts upstream of or within, ISO | involved in, ISS
- Mir16-2 (microRNA 16-2): acts upstream of, ISO
- Mir15b (microRNA 15b): acts upstream of, ISO

Genes annotated directly: involved in, ISO (4):
- Ahr (aryl hydrocarbon receptor)
- Dll4 (delta like canonical Notch ligand 4)
- Eng (endoglin)
- Notch4 (notch receptor 4)

Genes annotated directly: involved in, IEA; ISO (4):
Col4a1 Sfrp2 Sema3e Gdf2

Genes annotated directly: acts upstream of or within, ISO (22):
Cxcl12, Sema5a, Rbm15, Nfatc3, Tbx20, Acvr1, Fgf8, Pitx2, Ihh, Foxc2, Gbx2, Lef1, Kdr, Stk4, Plxnd1, Cxcr4, Tgfbr2, Nfatc4, Srf, Ctnnb1, Gna13, Flt1

Genes annotated directly: acts upstream of or within, ISO | involved in, ISO (4):
Ednra Nrp1 Edn1 Vegfa
